Organism: Homo sapiens
Source: miEAA, miRTarBase mature

microRNAs (53):
hsa-miR-6758-5p, hsa-miR-603, hsa-miR-4306, hsa-miR-27a-3p, hsa-miR-27b-3p, hsa-miR-329-3p, hsa-miR-4271, hsa-miR-148a-3p, hsa-miR-4747-5p, hsa-miR-4533, hsa-miR-4789-5p, hsa-miR-6884-5p, hsa-miR-6856-5p, hsa-miR-8085, hsa-miR-3188, hsa-miR-4644, hsa-miR-2467-5p, hsa-miR-128-3p, hsa-miR-6858-5p, hsa-miR-1277-5p, hsa-miR-485-5p, hsa-miR-190a-3p, hsa-miR-6731-5p, hsa-miR-6760-5p, hsa-miR-4716-3p,
hsa-miR-4784, hsa-miR-1193, hsa-miR-4316, hsa-miR-298, hsa-miR-362-3p, hsa-miR-4789-3p, hsa-miR-216a-3p, hsa-miR-625-5p, hsa-miR-6780b-5p, hsa-miR-5196-5p, hsa-miR-370-5p, hsa-miR-8485, hsa-miR-3150b-3p, hsa-miR-4725-3p, hsa-miR-6083, hsa-miR-7160-5p, hsa-miR-6510-5p, hsa-miR-3975, hsa-miR-6828-5p, hsa-miR-3929, hsa-miR-4689, hsa-miR-4478, hsa-miR-339-3p, hsa-miR-6794-5p, hsa-miR-3941,
hsa-miR-3681-3p, hsa-miR-5011-5p, hsa-miR-185-5p

microRNA set: WDTC1
